Organism: Homo sapiens
Source: Alliance of Genome Resources disease annotations
Evidence codes: IAGP association of genotype and phenotype

Associated genes (1):
- HOGA1 (4-hydroxy-2-oxoglutarate aldolase 1): implicated, IAGP

Disease: primary hyperoxaluria type 3
A primary hyperoxaluria characterized by recurring calcium oxalate stones that has material basis in homozygous or compound heterozygous mutation in the HOGA1 gene on chromosome 10q24.2.
Identifier: DOID:0111672
Synonyms: HOGA1-RELATED CONDITION; HP3; PH III; primary hyperoxaluria type III
Parent terms: is a primary hyperoxaluria
